PMC7924267-media-8.xlsx-CTA PanCK Alveolar up-Unnamed 0
Homo sapiens, Enrichr library Rummagene signatures

Study: PMC7924267
Set type: gene sets mined from supplementary tables of open-access papers
Resource: https://rummagene.com/

Labelled up (228):
ABCA3, ADGRE2, ADGRE5, AKAP1, AKT1, AKT2, ALDOA, ANXA1, APOL6, AREG, ASNS, ATP5F1D, ATP5ME, BAX, BCAT1, BCL2L1, BLVRA, BRD2, BST2, C1QBP, C2, C3, C4A, C4B, C4B_2,
CAPN2, CBLC, CC2D1B, CCND1, CD24, CD276, CD47, CD9, CDC25B, CDH1, CDH3, CDK1, CEACAM1, CEACAM5, CEACAM6, CEACAM7, CFB, CFI, COL1A1, COX4I1, COX5B, COX6A1, COX6B1, CREB3L1, CTSH,
CXCL16, DDB2, DMBT1, DNMT1, DPP4, DTX3L, DUOX1, DUSP6, E2F4, EGFR, EGR1, EIF2AK2, ENO1, EPCAM, EPHA2, ERBB2, ERO1A, EWSR1, FBP1, FH, FLNB, FOXA2, FUBP1, FZD5, G6PD,
GDF15, GLS, GOT1, GOT2, GPC4, GPI, GPT, GPX1, GPX4, H2AX, H3C13, H3C14, H3C15, H3C2, HDAC3, HERC6, HK1, HLA-DRB1, HLA-DRB3, HLA-DRB4, HLA-DRB5, HMGA1, HOPX, ID1, IDH1,
IDH2, IFI27, IFI27L1, IFI27L2, IFI35, IFIH1, IFIT3, IFITM1, IFITM3, IL18, ILF3, IRAK1, IRF3, IRF7, IRF9, ISG15, ITGA3, ITGB6, ITPK1, JUP, KMT2D, KRT18, KRT19, KRT7, LAMB3,
LAMP3, LDHB, LGALS3, LRP5, LTBR, LY6E, MAP2K2, MAP3K13, MCM7, MDM2, MET, MICA, MICB, MIF, MLPH, MST1R, MTOR, MUC1, MUC4, MX1, MX2, NAPSA, NASP, NDUFA11, NDUFA13,
NDUFA3, NDUFA7, NDUFB10, NDUFB11, NDUFB4, NDUFB7, NDUFS7, NDUFS8, NKX2-1, NSD2, OAS1, OAS2, OAS3, PARP12, PARP4, PARP9, PCK2, PCNA, PGC, PIK3R2, PKM, PKP3, PLA2G4F, PPL, PPP2R1A,
PRKDC, PSAT1, PSG1, PSG3, PSG4, PSG6, PSG7, PSG8, PSG9, PSMB10, PSMB5, PSMB7, PSMB8, PSMB9, RAC3, RAD50, RIGI, RNF43, RPL7A, RSAD2, SAA1, SAA2, SDHA, SERINC2, SERPINA1,
SFN, SFTPA1, SFTPA2, SFTPB, SFTPD, SIGIRR, SLC25A1, SLC2A1, SMARCA4, SOD1, SREBF1, STAT1, STAT2, STAT6, TACSTD2, TAP1, TECR, TMEM163, TNFRSF12A, TOP2A, TRAF7, TXN2, TYK2, TYMP, TYMS,
UBA7, UQCR11, UQCRQ
